# transcription elongation factor activity

Organism: Arabidopsis thaliana
Source: Gene Ontology annotations
Aspect: molecular function
Evidence codes: IBA biological aspect of ancestor

A molecular function that stimulates the elongation properties of the RNA polymerase during the elongation phase of transcription. A subclass of transcription elongation factors enable the transition from transcription initiation to elongation, while another class rescue stalled RNA polymerases.

Genes annotated directly (2):
- AT1G71080 (RNA polymerase II transcription elongation factor): enables, IBA
- AT5G38050 (RNA polymerase II transcription elongation factor): enables, IBA

Identifier: GO:0003711
Parent terms: is a transcription regulator activity
